# Central amygdalar nucleus, lateral part

Organism: Mus musculus
Source: Enrichr library Allen Brain Atlas
Set type: genes expressed above or below the brain average in a brain structure
Resource: http://www.brain-map.org/

Up-regulated or higher (401):
Parvb, Exd1, Ddx27, Junb, Wdr86, Slc4a5, Drd2, Rhod, Mertk, Tacr1, Ecel1, Ptpru, Dkc1, Sesn3, Pdia3, Upk1b, Npl, Trim42, Gdf6, Acy3, Phc1, Ephx1, Araf, Riok3, Crtam,
Tbc1d9, MGC50722, Col9a3, Il13ra2, Zdbf2, Rdh10, Calml4, Ncf2, Smo, Klf8, Spg21, Ak2, Lamb2, Meaf6, Fhl1, C1ORF228, Loxl2, Ccdc63, Svopl, Cdc37, Prg2, Htr1b, Otulinl, Abcg8, Tac2,
Pnck, Cox18, Pard6b, Gad2, Fndc3a, Smarcc1, Slc24a5, Bloc1s1, Chmp1b, Abcb10, P2ry12, Gabra2, Xpr1, Rgl1, Ankrd29, KIAA1324, Drp2, Tmtc1, Flt3l, Msx1, Ppp1r9a, Cysltr1, Dhx34, C1ORF123, Kif23,
Pnmt, Arhgap19, Cep70, Gemin4, Or51i1, Slk, Spink8, C1ORF189, Anapc16, Ric8b, Cab39l, Rxfp2, Thbs3, Lypd1, Foxd4, Notch2, Tomm70a, Ssr3, Gal3st1, Rbm47, Rps6ka2, Dzip1l, C1ORF86, Elk3, Ppp1r2,
CDK11A, Mnx1, Zfp830, Pgpep1l, Otx2, Rsph4a, Mbtd1, Slc5a3, Gpr101, Irx6, Aqp1, Dpy19l3, Snai2, Arfip1, Rnase6, TAS2R14, Klf5, Klf14, Gas2l3, Fbxo46, Tmem237, Cd28, Adora2a, Slc30a7, Nid2,
Gclc, Serpina6, Filip1, Tecta, Stim1, Efna1, Col7a1, Rbm6, Slc16a6, Olfml1, Npc2, Gcn1, Glb1l3, Otof, Bmp2, Ccnd3, Apln, Glt8d1, Ror1, Fzd4, Rrs1, Prkacb, Prlr, Selplg, Cep55,
Efs, VN1R4, Crh, Txndc5, Rpl21, Fads1, Fam117a, Lrrc27, Zfp92, Mcat, Cd6, Ksr1, C1ORF115, Dmc1, Siglecg, Zdhhc7, Mmrn1, Ptpdc1, Cpsf3, Kcnu1, Tceal5, Tor3a, Tmc3, Cd9, Pde10a,
Emx2, Ankfn1, Lmo7, Gcm2, Bnc1, Gm2a, Snrnp27, Prr15, Mphosph6, Snu13, Camk1g, Banf1, Cd68, Tut7, C11ORF97, Mrps5, Drd1, Ppp1r1b, Or11h6, Abl1, OR2T8, Ttll8, Slc2a10, Alpl, AMELY,
Pole4, Twf2, RNASET2, Gmip, Crnkl1, Gnal, Entpd1, Blnk, Cldn1, Odad3, Fgf14, Spc24, C21ORF62, Oxtr, Trpm3, Gata3, Tacr2, F13a1, Trim35, Gse1, Lag3, Psph, Cpne2, Rgs2, Bcl3,
Krt18, Ggh, Rbpms2, Diablo, Tmem138, Katnal2, Sox8, Kcnk7, Ascc2, Npat, Penk, Xpo7, Bst1, Dock10, H1f8, Pbxip1, Ace, Zfp474, Gpr171, TP53BP2, Insyn2a, Heph, Col8a1, Crocc, Rabgap1l,
Chl1, Traip, Chchd6, Prr3, Macrod2, Qsox2, P2rx7, Cdo1, Folr1, Ephx2, Smarcd3, Irak4, Rgs9, Spata13, Pcolce2, Prrx1, Cfap263, Pitx1, Nxn, Dgka, Gstz1, Adcy5, Cd163, Col6a1, Traf1,
Myo7a, Fmo5, Itgb5, Zfp473, Fzd10, Mdp1, Eif2ak3, Fxyd1, Wfdc5, Hemk1, Gps2, Scn5a, Ssbp2, Rhbdd1, Slc22a14, Mxd4, Lcmt1, Limd1, Man1a, Tekt4, Prpsap1, Gabrg1, Smad5, Pdyn, Adgra2,
Runx3, Fhad1, Zfp326, Csf3r, Trp53i11, Fap, Plscr3, Gna14, Ovgp1, Cfap65, Dlx6, Arhgef7, Higd1b, Tgm6, Gpr88, Polr2k, Amigo3, Ltv1, C11ORF70, Rarb, Ptprc, Guca2a, Rcn1, Tmem53, Sulf1,
Cd2bp2, Sdr9c7, Lsm14b, Npy2r, Top3b, Tmem72, Catsperb, Cpne5, Nagk, F5, Ttr, Rdh5, Rbm44, Rgl2, Acadsb, Mindy4, Plcxd3, Cpa3, Wdr72, Trpv4, Nras, Ltn1, Acaa2, Wfdc2, C17ORF64,
Tlr1, Dnajc24, Zfp560, Klk9, Rps6ka5, Ankle2, Opn1sw, Slc25a19, Cd80, Fam110c, Lpcat3, Scml4, Tmem236, OR7C2, Mfge8, Vcam1, Prph2, Prph, Kl, Stk26, Rbsn, C10ORF90, Pgbd1, Nat14, Wfs1, Lss,
Six3, Vldlr, C12ORF66, Or14j1, Acss3, C1ORF85, Vps54, C11ORF96, St14, Cldn2, Gpr83, Armc9, Dnhd1, Dbi, Sh3bp1, Stag2, Tmprss7, Wrnip1, Ube2e1, Zfp667, Inmt, Hgf, C6ORF141, Ikzf3, Tcn2

Down-regulated or lower (388):
Apoc2 Lmna Cdkn2b Mrpl19 Sall4 Vars1 REG1A Grhl2 Pcca Rspo1 B4galnt2 Nup42 Scand1 Wdhd1 Ttll12 Irx4 Phospho2 Agtrap Sowahb Rab39b Cntn6 Kdm4d Pak4 Adad2 Pld5
Prpsap2 Emp3 Jund Clrn3 Pgghg Bicra Zbtb7b G6pdx Hck Hacd1 Slc7a6os Gch1 Incenp Gba1 Irf7 Zfp276 Snap29 Nudcd2 Jam2 Sftpc Ca5a Tdrd1 Rnf144a Cd14 Arhgef10l
Pglyrp2 Tmem163 Utp3 Or10q1 Ppp1r3f Tmem121 Plekhm3 Fcrla Nus1 Dpt Pign Plin5 Golgb1 Cd109 Tpra1 Nt5c1a Ighmbp2 Tubgcp4 Mapkap1 Pik3ap1 Meox2 Kcnj11 Tpsg1 Fcho2 C9ORF41
Sh3bgrl2 Ddx11 Impdh1 Lamtor3 Prrx2 Lox Zcchc17 Grid2ip NAT6 Cdx4 Zbtb25 Ube2e2 Sox15 Usp39 Dennd4b Pcyox1l Pdik1l S100a5 Plcb4 Slain2 Chrna4 Rbm3 Hmcn1 Trmt11 Prodh2
Nkiras2 Rnf8 Gdf15 Fam78b Ccdc120 Gtse1 Urod B3gnt5 Tomm40l Suox Nudt4 Pappa2 C2ORF49 Crlf2 Chrna3 Mmp7 St18 Pias3 Uts2 Slc38a4 Stambpl1 Echdc1 Cox7b C1ORF174 Ermp1
Sufu Ttf2 Ube2i Rab7b Lrig3 Napsa Bcl6b Plscr5 Lpcat1 Tcf7l1 Hivep1 Atpaf2 Cyb5d1 Pilra Spice1 C7ORF62 Tektl1 Cabp4 C11ORF53 Bend5 Slc61a1 Ccdc28b Ubqlnl Asf1b Ctif
Poldip2 Asb9 Styxl1 Fgf23 Lctl Nhlrc1 Ttn Sgca Klf15 Crbn Tlcd4 Nos2 Erc1 Slc6a14 Folr2 Klkb1 Carmil2 Clec1a Tmem106a Cspp1 Ntm Thrsp Fig4 Ms4a7 Gdpd3
Spopl ZNF449 Ppp1r14d Ppp4c Mxd3 Patl2 Gtpbp8 Bpifa1 Msto1 Pym1 Ibsp Nfatc1 Trmu Uap1 Plg Syt5 Gpc2 Lgsn Invs Bicd1 Cntln Sfn Utf1 Rgmb Ythdf2
Mkrn3 Rpgrip1l Whamm Pla2g10 Chd1l Epo Uggt2 Cetn3 Il15ra Hao1 Rbm27 Hs3st3a1 Ncf4 Samd10 Hoxb6 Chaf1b Phactr4 Rtn4ip1 Trim68 Timm10 Hoxa10 Scgb3a1 Tcf15 Atrx Rara
Mid1 Pou2af3 Chtf18 Jkamp Vwce Lipf Nrn1 Fam89b Cdk5 Il17rb Psmg3 Bet1 Insl6 Cyth4 Letmd1 ZNF267 Mpzl2 Ints12 Ubxn2a Sfrp2 Pah Spata9 Tespa1 Sema7a Oxa1l
Tnni3 Ccl17 Clock Myc Tm9sf4 Mier1 Tmem169 Pex13 Dtwd2 Epyc Lrp2bp Snx6 Sass6 Pfdn4 Irak3 Epgn Mmp3 Or10v1 Reg3g A1bg Pmp22 Pou2f3 Lrrtm2 Myh13 Abt1
Ttll10 Hus1 Scp2 Kif12 Cdc42ep5 Mul1 Dcun1d4 Nlrp9b Thap1 Tonsl Snx11 Uba3 Mga Acer1 Pm20d2 Fcgr2b Mob3b Tll2 Adcyap1 Zfp622 Dmbx1 Zfp750 Sigirr SIAH1 Rad17
Arrdc2 Tfap2d Hhat LOC102723899 Cpsf2 Decr1 Mab21l2 Ppef1 Ubash3a Rnf166 Nubp2 Ears2 C11ORF52 Tmem184b Tmem89 Rpp30 Cdk2ap2 Pdcd2l Rad51ap1 Vwde Zfand2a Elmod2 Eif2s2 Rasip1 Casp9
Prr9 Zfp628 Nsun3 Ints4 Mkrn2 Tmf1 Fut7 Zbtb5 Cdk15 P2ry10 Pir Riok1 Ephb3 Rph3a Wdr25 Adcy8 Adgre5 Hes3 Shcbp1 Traf5 Ccne2 Lmod2 Nr4a2 Ngrn Rbbp5
Klhl1 Pla2r1 Ddx21 Zc4h2 Or52b4 Gstcd Rab38 Krtcap3 Chchd1 Prune2 Pomt1 Zfp518b Immp2l Fabp12 Casp14 Srprb Ubl4a Serpina12 Hepacam2 D2hgdh Ufc1 Fam170b C1ORF52 Lrig1 LOC101928991
Ggct Cryba4 Spz1 Klhl25 Lair1 Kcnip1 Lrrc10 Brf2 Smarcd2 Tstd2 Clcn7 Pcdha7 Crygn
